# Phyllodes Tumor

Organism: Homo sapiens
Source: DisGeNET, curated associations
Class: Neoplastic Process

Associated genes (5):
- MED12 (mediator complex subunit 12): score 0.40; CTD; 1 papers
- RARA (retinoic acid receptor alpha): score 0.31; CTD; 1 papers
- KMT2D (lysine methyltransferase 2D): score 0.31; CTD; 1 papers
- FLNA (filamin A): score 0.30; CTD; 1 papers
- SETD2 (SET domain containing 2, histone lysine methyltransferase): score 0.30; CTD; 1 papers

UMLS: C0010701
